Gene set: hypothalamus
Species: Danio rerio
Database: FishEnrichr library Anatomy GeneRIF Predicted zscore
Set type: genes predicted for the term from their co-expression with genes already linked to it

Genes (40):
arxa, ascl1a, ascl1b, boc, cdh2, cdon, col4a6, crabp2a, cyp26c1, dbx1b, dla, dld, epha4a, fabp7a, fgfr2, gbx2, gli2a, gli2b, gsx1, her12, her4.2, hey1, hoxd4a, mdka, meis1b,
neurog1, notch3, nr2e1, nr2f1a, nrarpa, ntn1b, otpb, otx2b, pitx3, pou3f2b, prdm12b, six3b, tfap2a, vsx2, zbtb16a
